PIWIL2 (Homo sapiens): relations recorded in curated interaction databases

PIWIL2 interacts with AARSD1 (IntAct) [PMID 25036637]; CSNK2A2 (BioGRID) [PMID 29555935]; DDX4 (HPRD) [PMID 14736746]; DICER1 (BioGRID/HPRD) [PMID 12906857]; FKBP5 (IntAct) [PMID 25036637]; HDAC3 (BioGRID) [PMID 29555935]; HSP90AA1 (IntAct/BioGRID) [PMID 22848678, 25036637]; KIF20A (BioGRID) [PMID 31586073]; KRT8 (BioGRID) [PMID 25113562]; MAPK14 (BioGRID) [PMID 25113562]; MSH3 (BioGRID) [PMID 35831314]; PRC1 (BioGRID) [PMID 31586073]; PTGES3 (IntAct) [PMID 25036637]; PTGES3L-AARSD1 (IntAct) [PMID 25036637]; RNF123 (BioGRID) [PMID 29676528]; SIAH2 (BioGRID) [PMID 29555935]; STIP1 (IntAct) [PMID 25036637]; SUGT1 (IntAct) [PMID 25036637]; TBCB (BioGRID) [PMID 28393858].